Transcription factor: CTCF (CCCTC-binding factor)
Species: Homo sapiens
Database: ChEA3 tissue library, upper GI
Content: genes co-expressed with the factor in samples of this tissue

Co-expressed genes (300):
RP11-182N22.7, RP11-570P14.1, KRT8P36, RP11-134F2.7, RP11-296O14.1, CTC-260E6.2, CTC-448F2.3, RP11-15K19.2, OR6C4, RP11-93H12.3, RPL21P109, CTD-2315A10.2, CEP57L1P1, RP11-440K22.1, RP11-432F4.2, AC245015.1, RP11-678D18.1, RP11-451O13.1, CD200R1L, RP11-435F13.2, GAPDHP39, RP13-75G22.1, SLC22A10, TEKT5, NTSR1,
KIF4A, AC108039.1, TMEM253, AC105399.2, RP11-83J16.1, SHCBP1, RAD51, RP11-446E24.4, ARHGAP11A, CKAP2L, AC007560.1, CKAP2, RP11-193E15.4, AURKB, SEPTIN7P7, OR10R1P, LAMP5, HCCS, MINAR1, EMBP1, KDF1, RMDN3, RPL15P18, KIF22, NBPF17P,
RHOQP1, SOX10, ROPN1, HEY1, NUSAP1, ZNF227, RP13-140E4.1, BCAN, LSM4, OTX1, SPAG5, RPSAP43, CCNB2, HOXA13, UBE2C, SERPINH1, AC013267.1, FEN1, ZNF646, NDC1, CDK1, MKI67, BUB1B, JMJD4, PRR11,
ARPC1A, TCF3, CTD-2545M3.6, RP11-460N11.2, NCOA5, SF3A1, NUP205, HNRNPA1, PLK1, MRPL11, ZNF852, GMCL1, SETD1A, CENPF, TOP2A, RPL23AP91, KIF11, KCTD9P5, MELK, MED22, RP11-142L4.3, NDC80, COP1P1, FH, BUB1,
KLF3P1, MYO5BP3, MTCO1P53, DHX38, RPL12P24, RP11-23E10.4, RPL5P6, TBX6, OLFML2A, RFWD3, RP11-351E7.2, ZXDB, IFT70B, RP11-153M3.1, AL590762.6, SIX2, ATXN1L, PRDX6, KPNA2, NPM1, CCNB1, TPX2, HMGA1P3, UBE2F-SCLY, NUCKS1,
SUPT16H, P2RX2, SURF4, PLEKHG7, RPS4XP9, LYPD1, VAV2, RP11-463J7.3, RAD51AP2, SIGLECL1, CTD-2587H24.1, MAP4K4, RAD21, NAA50, RPL12P36, RP11-1035H13.3, RP11-582E3.4, KIFC1, NCAPD2, SWI5, DSCC1, SLC25A5, CDC42EP5, XRCC6, CDC42EP2,
ECT2, RP11-340I6.4, CKAP5, KIF18B, AVEN, DARS2, CTDSPL2, NAP1L4P3, PIGZ, PLEKHA8P1, RP11-347H15.5, RUMY4, RPL22P19, SF1, MCM4, KIF15, HSPE1-MOB4, KIF2C, RP11-56H16.1, PPP2R5E, PPIB, LNP1, RBBP7, DEPDC1, ELOCP3,
ZNF784, AP3M1, SAP130, HMGB1, AC090960.1, CENPE, CDCA2, AIMP2, ANP32B, SMC4, CTSV, TMSB15A, HNRNPC, PRC1, SCAF1, CCNA2, ACTG1P14, HOXC10, VKORC1L1, CDCA5, CLBA1, H2AC25, KIF18A, TROAP, PTGES3L-AARSD1,
WFDC3, CDC7, ATP5PBP1, PYCR3, S100B, RPL8, FOLR1, NOLC1, RP11-57C19.2, KCNMB3P1, ZFP37, STYXL1, RPL7P36, ZSCAN12P1, RBMXL1, DVL2, DNMT3B, DHX16, YBX1, ZNF732, CDKN2C, PGRMC2, RPSAP53, SYPL1, SLC25A44,
DUSP9, HMGB2, RPS24P13, MBLAC2, ATP1B3, MATN4, IMMP1LP1, AC009133.22, RPL35AP15, GAPDHP60, CD19, CDC20, SPINDOC, BCKDK, MORF4, CSE1L, ANKH, ASF1B, A1CF, LDB2, MCM7, RP11-501C14.7, SF3A3, FOXE1, STAU1,
POLE2, ADPRM, RPL3L, SUCLA2, GLO1, ASPM, MGME1, RPL17P25, CXADRP3, PUF60, KIF23, HP1BP3, SPOCK3, RP11-69L16.5, AC098614.1, PRCC, TMPO, HNRNPF, DGCR6L, RAN, TAF2, ANLN, XRN2, NUP210L, CENPN,
MRPS17, PAQR6, AURKA, PTOV1, TRAIP, AC013429.5, C8orf58, ATF4, PRR18, ILF2, RPAP1, CDC25B, HROB, TRIP6, GIPC3, TRIM28, CDCA4, SLC16A1, OLIG2, PSMB7, TAF6, RP11-12M9.4, PINX1, RRM2, KCNT2
